acyl-CoA metabolic process
Xenopus laevis, Gene Ontology annotations

The chemical reactions and pathways involving acyl-CoA, any derivative of coenzyme A in which the sulfhydryl group is in thiolester linkage with an acyl group.

Identifier: GO:0006637
Synonyms: acyl-CoA metabolism
Parent terms: is a nucleoside phosphate metabolic process; is a sulfur compound metabolic process; is a purine-containing compound metabolic process
Child terms with annotated genes: acetyl-CoA metabolic process (18); succinyl-CoA metabolic process (3); fatty-acyl-CoA metabolic process (11); acyl-CoA biosynthetic process (21); malonyl-CoA metabolic process (2)
Aspect: biological process
Evidence codes: IEA electronic annotation

Genes annotated directly: acts upstream of or within, IEA (8):
- acly.L (ATP citrate lyase L homeolog)
- acly.S (ATP citrate lyase S homeolog)
- acnat1.L (acyl-coenzyme A amino acid N-acyltransferase 1 gene 1 L homeolog)
- acot2.L (acyl-CoA thioesterase 2 L homeolog)
- acot2.S (acyl-CoA thioesterase 2 S homeolog)
- acot8.S (acyl-CoA thioesterase 8 S homeolog)
- baat.S (bile acid-CoA:amino acid N-acyltransferase S homeolog)
- mlycd.S (malonyl-CoA decarboxylase S homeolog)

Further genes annotated to more specific terms (30):
- acaca.S (acetyl-CoA carboxylase alpha S homeolog)
- acss1.L (acyl-CoA synthetase short chain family member 1 L homeolog)
- acss1.S (acyl-CoA synthetase short chain family member 1 S homeolog)
- acss2.2.L (acyl-CoA synthetase short-chain family member 2, gene 2 L homeolog)
- acss2.L (acyl-CoA synthetase short chain family member 2, gene 1 L homeolog)
- dbt.L (dihydrolipoamide branched chain transacylase E2 L homeolog)
- dbt.S (dihydrolipoamide branched chain transacylase E2 S homeolog)
- dlat.L (dihydrolipoamide S-acetyltransferase L homeolog)
- elovl1.L (ELOVL fatty acid elongase 1 L homeolog)
- elovl1.S (ELOVL fatty acid elongase 1 S homeolog)
- elovl4.S (ELOVL fatty acid elongase 4 S homeolog)
- elovl5.L (ELOVL fatty acid elongase 5 L homeolog)
- elovl5.S (ELOVL fatty acid elongase 5 S homeolog)
- elovl7.L (ELOVL fatty acid elongase 7 L homeolog)
- elovl7.S (ELOVL fatty acid elongase 7 S homeolog)
- fitm2.L (fat storage-inducing transmembrane protein 2 L homeolog)
- hmgcs1.L (3-hydroxy-3-methylglutaryl-CoA synthase 1 L homeolog)
- hmgcs1.S (3-hydroxy-3-methylglutaryl-CoA synthase 1 S homeolog)
- mvd.L (mevalonate diphosphate decarboxylase L homeolog)
- mvk.L (mevalonate kinase L homeolog)
- nudt19.L (nudix hydrolase 19 L homeolog)
- ogdh.S (oxoglutarate dehydrogenase S homeolog)
- pdha1.L (pyruvate dehydrogenase E1 alpha 1 subunit L homeolog)
- pdha1.S (pyruvate dehydrogenase E1 alpha 1 subunit S homeolog)
- pdhb.L (pyruvate dehydrogenase E1 beta subunit L homeolog)
- pdhb.S (pyruvate dehydrogenase E1 beta subunit S homeolog)
- pdhx.L (pyruvate dehydrogenase complex component X L homeolog)
- pdhx.S (pyruvate dehydrogenase complex component X S homeolog)
- pmvk.L (phosphomevalonate kinase L homeolog)
- suclg2.L (succinate-CoA ligase, GDP-forming, beta subunit L homeolog)
